# inositol-1,4,5-trisphosphate 3-kinase activity

Organism: Candida albicans SC5314
Source: Gene Ontology annotations
Aspect: molecular function
Evidence codes: IBA biological aspect of ancestor

Catalysis of the reaction: 1D-myo-inositol 1,4,5-trisphosphate + ATP = 1D-myo-inositol 1,3,4,5-tetrakisphosphate + ADP + H+.

Genes annotated directly (2):
- IPK2 (inositol polyphosphate multikinase): enables, IBA
- KCS1 (inositol polyphosphate kinase): enables, IBA

Identifier: GO:0008440
Parent terms: is a inositol trisphosphate kinase activity
